WAY-358754
Homo sapiens, Probes & Drugs

Targets (4):
- MEN1 (menin 1): biochemical pActivity 4.55
- KMT2A (lysine methyltransferase 2A): biochemical pActivity 4.7
- RORC (RAR related orphan receptor C): biochemical pActivity 5.85
- MAPT (microtubule associated protein tau): biochemical pActivity 5.5
